# GO2000251 positive regulation of actin cytoskeleton reorganization

Organism: Homo sapiens
Source: miEAA, miRWalk GO mature

microRNAs (3):
- hsa-miR-155-5p
- hsa-miR-26b-5p
- hsa-miR-126-3p
